syndromic X-linked intellectual disability Raymond type
Saccharomyces cerevisiae S288C, Alliance of Genome Resources disease annotations

A syndromic X-linked intellectual disability characterized by intellectual disability and marfanoid habitus that has material basis in mutation in the ZDHHC9 gene on chromosome Xq26.1.

Identifier: DOID:0060824
Synonyms: MRXSR; syndromic X-linked mental retardation, Raymond type; syndromic X-linked mental retardation, Zdhhc9-related; X-linked syndromic intellectual developmental disorder Raymond type
Parent terms: is a syndromic X-linked intellectual disability
Evidence codes: IEA electronic annotation

Associated genes (1):
- ERF2 (palmitoyltransferase ERF2): implicated via orthology, IEA based on ZDHHC9 (Hsa), Zdhhc9 (Mmu)
